Organism: Homo sapiens
Source: Orphanet rare diseases and associated genes

Associated genes (1):
- PLD3 (phospholipase D family member 3): disease-causing germline mutation(s), PMID:29847346

Disease: Spinocerebellar ataxia type 46
A rare autosomal dominant cerebellar ataxia characterized by slowly progressive late-onset cerebellar ataxia, variably combined with sensory axonal neuropathy. Patients may present gait and limb ataxia, dysarthria, abnormal oculomotor function, and distal sensory impairment. Cerebellar atrophy is typically mild or absent.
Identifier: ORPHA:589522
Parent terms: is a Cerebellar ataxia with peripheral neuropathy; is a Autosomal dominant cerebellar ataxia type I
